Organism: Mus musculus
Source: Mouse Genome Informatics, Mammalian Phenotype annotations of single-gene genotypes

Genes whose perturbation gives this phenotype (2):
- Mmp17 (matrix metallopeptidase 17): Mmp17<tm1Ski>/Mmp17<tm1Ski> PMID:21347258
- Fmr1 (fragile X messenger ribonucleoprotein 1): Fmr1<tm1Cgr>/Y PMID:28218824

Phenotype: hypodipsia
abnormally diminished thirst with a consequential reduction of fluid intake; often related to dysfunction of the thirst osmoreceptor in the anterior hypothalamus
Identifier: MP:0011737
Synonyms: hypodypsia
Parent terms: is a abnormal drinking behavior
